LINC02048
Homo sapiens, Enrichr library lncHUB lncRNA Co-Expression

Set type: genes whose expression correlates most with the named gene across public RNA-seq samples
Resource: https://amp.pharm.mssm.edu/lnchub/

Genes (100):
- HCFC2 (host cell factor C2)
- SNTG2 (syntrophin gamma 2)
- TRABD2B (TraB domain containing 2B)
- FOXC2 (forkhead box C2)
- FOXS1 (forkhead box S1)
- CNDP2 (carnosine dipeptidase 2)
- AGBL3 (AGBL carboxypeptidase 3)
- GLI1 (GLI family zinc finger 1)
- PNCK (pregnancy up-regulated nonubiquitous CaM kinase)
- NOTCH4 (notch receptor 4)
- PPFIA4 (PPFI scaffold protein A4)
- PRPF38A (pre-mRNA processing factor 38A)
- SLC28A1 (solute carrier family 28 member 1)
- HSF4 (heat shock transcription factor 4)
- CES4A (carboxylesterase 4A)
- GAL3ST1 (galactose-3-O-sulfotransferase 1)
- ABLIM3 (actin binding LIM protein family member 3)
- NPHP3-ACAD11 (NPHP3-ACAD11 readthrough (NMD candidate))
- BIN1 (bridging integrator 1)
- GALNT14 (polypeptide N-acetylgalactosaminyltransferase 14)
- SOX18 (SRY-box transcription factor 18)
- NRP1 (neuropilin 1)
- TCHP (trichoplein keratin filament binding)
- ZNF320 (zinc finger protein 320)
- ENPP3 (ectonucleotide pyrophosphatase/phosphodiesterase 3)
- CLK4 (CDC like kinase 4)
- MYOCOS (myocilin opposite strand)
- GLT8D2 (glycosyltransferase 8 domain containing 2)
- GSC (goosecoid homeobox)
- CLEC18B (C-type lectin domain family 18 member B)
- LHX4 (LIM homeobox 4)
- ANKS3 (ankyrin repeat and sterile alpha motif domain containing 3)
- TLR3 (toll like receptor 3)
- ALPK2 (alpha kinase 2)
- TMEM37 (transmembrane protein 37)
- SLC17A4 (solute carrier family 17 member 4)
- ACAD11 (acyl-CoA dehydrogenase family member 11)
- ZNF395 (zinc finger protein 395)
- R3HDM2 (R3H domain containing 2)
- ANGPT2 (angiopoietin 2)
- DAB2 (DAB adaptor protein 2)
- SLC22A5 (solute carrier family 22 member 5)
- SLC6A13 (solute carrier family 6 member 13)
- NACA (nascent polypeptide associated complex subunit alpha)
- POFUT4 (protein O-fucosyltransferase 4)
- KRABD3 (KRAB domain containing 3)
- PLEKHA1 (pleckstrin homology domain containing A1)
- PIWIL3 (piwi like RNA-mediated gene silencing 3)
- DLL4 (delta like canonical Notch ligand 4)
- TNIP1 (TNFAIP3 interacting protein 1)
- PYGM (glycogen phosphorylase, muscle associated)
- INSR (insulin receptor)
- SLC6A3 (solute carrier family 6 member 3)
- BDKRB2 (bradykinin receptor B2)
- FLT1 (fms related receptor tyrosine kinase 1)
- CDK18 (cyclin dependent kinase 18)
- SEMA5B (semaphorin 5B)
- PLIN2 (perilipin 2)
- EGLN3 (egl-9 family hypoxia inducible factor 3)
- HSP90B1 (heat shock protein 90 beta family member 1)
- HPCAL1 (hippocalcin like 1)
- CCDC127 (coiled-coil domain containing 127)
- DNAJC14 (DnaJ heat shock protein family (Hsp40) member C14)
- ASPA (aspartoacylase)
- SCUBE3 (signal peptide, CUB domain and EGF like domain containing 3)
- PFKP (phosphofructokinase, platelet)
- SEC14L6 (SEC14 like lipid binding 6)
- ESM1 (endothelial cell specific molecule 1)
- GAS2L3 (growth arrest specific 2 like 3)
- PTCH1 (patched 1)
- GIT2 (GIT ArfGAP 2)
- OR2A4 (olfactory receptor family 2 subfamily A member 4)
- ENPEP (glutamyl aminopeptidase)
- BNIP3 (BCL2 interacting protein 3)
- CHRD (chordin)
- SH3BP2 (SH3 domain binding protein 2)
- FBXO31 (F-box protein 31)
- TM4SF18 (transmembrane 4 L six family member 18)
- UBA5 (ubiquitin like modifier activating enzyme 5)
- ADSS1 (adenylosuccinate synthase 1)
- OR6C76 (olfactory receptor family 6 subfamily C member 76)
- NOL3 (nucleolar protein 3)
- RAB21 (RAB21, member RAS oncogene family)
- COXFA4L2 (cytochrome c oxidase hypoxia associated subunit FA4L2)
- CLEC18A (C-type lectin domain family 18 member A)
- PHKA2 (phosphorylase kinase regulatory subunit alpha 2)
- CPZ (carboxypeptidase Z)
- GPR4 (G protein-coupled receptor 4)
- NNMT (nicotinamide N-methyltransferase)
- HILPDA (hypoxia inducible lipid droplet associated)
- FOXL1 (forkhead box L1)
- ANGPTL4 (angiopoietin like 4)
- EFCC1 (EF-hand and coiled-coil domain containing 1)
- FBXO16 (F-box protein 16)
- SLC15A4 (solute carrier family 15 member 4)
- CLEC18C (C-type lectin domain family 18 member C)
- FBXO17 (F-box protein 17)
- SYNPO (synaptopodin)
- CD70 (CD70 molecule)
- COL23A1 (collagen type XXIII alpha 1 chain)
